Relations of Homo sapiens SELENOO in curated interaction databases, through Pathway Commons

SELENOO interacts with ABHD18 (IntAct/BioGRID) [PMID 26186194, 28514442, 33961781]; ADAT3 (BioGRID) [PMID 33961781]; ANKK1 (BioGRID) [PMID 33961781]; C1QTNF2 (IntAct/BioGRID) [PMID 26186194, 28514442, 33961781]; CATSPERZ (BioGRID) [PMID 33961781]; CIAO2A (BioGRID) [PMID 33961781]; CTAG2 (BioGRID) [PMID 33961781]; DCTN3 (BioGRID) [PMID 33961781]; EEF1AKMT3 (BioGRID) [PMID 33961781]; ETFBKMT (IntAct/BioGRID) [PMID 26186194, 28514442, 33961781]; FAHD1 (BioGRID) [PMID 33961781]; FAM221B (IntAct/BioGRID) [PMID 28514442, 33961781]; GDF3 (BioGRID) [PMID 33961781]; HERC2 (IntAct/BioGRID) [PMID 25476789, 29426014]; IL17RB (IntAct/BioGRID) [PMID 28514442, 33961781]; IMMP1L (IntAct/BioGRID) [PMID 31617661]; IMMP2L (IntAct/BioGRID) [PMID 31617661]; ISCA1 (BioGRID) [PMID 33961781]; ISOC2 (IntAct/BioGRID) [PMID 28514442, 33961781]; LAPTM5 (BioGRID) [PMID 33961781]; LOXL4 (BioGRID) [PMID 33961781]; MRM1 (IntAct/BioGRID) [PMID 26186194, 28514442, 33961781]; MYCBP (BioGRID) [PMID 33961781]; PGPEP1 (IntAct/BioGRID) [PMID 26186194, 28514442, 33961781]; PLEKHA4 (BioGRID) [PMID 31091453].
SELENOO interacts with PSMA4 (BioGRID) [PMID 33961781]; RCC1L (BioGRID) [PMID 33961781]; RGS20 (IntAct/BioGRID) [PMID 28514442, 33961781]; SERPINB2 (IntAct/BioGRID) [PMID 28514442, 33961781]; STAT2 (IntAct/BioGRID) [PMID 28514442, 33961781]; TRIM11 (IntAct/BioGRID) [PMID 28514442, 33961781]; TRIM67 (BioGRID) [PMID 36215168]; TRPC3 (BioGRID) [PMID 33961781]; ZNF785 (IntAct/BioGRID) [PMID 28514442, 33961781].